Organism: Homo sapiens
Source: DisGeNET, curated associations
Class: Sign or Symptom

Associated genes (5):
- GCG (glucagon): score 0.30; CTD; 1 papers
- OPRM1 (opioid receptor mu 1): score 0.30; CTD; 1 papers
- POMC (proopiomelanocortin): score 0.30; CTD; 1 papers
- PON1 (paraoxonase 1): score 0.30; CTD; 1 papers
- GPBAR1 (G protein-coupled bile acid receptor 1): score 0.30; CTD; 1 papers

Disease: Colonic Inertia
UMLS: C1257861
